D-erythro-sphingosine kinase activity (GO:0017050)
Homo sapiens, miEAA, GO Annotations indirect mature

microRNAs (6):
hsa-miR-124-3p, hsa-miR-149-5p, hsa-miR-659-3p, hsa-miR-484, hsa-miR-506-3p, hsa-miR-125b-5p
